Organism: Homo sapiens
Source: Alliance of Genome Resources disease annotations
Evidence codes: IDA direct assay; IEA electronic annotation; IEP expression pattern; IMP mutant phenotype

Associated genes (43):
- ACE (angiotensin I converting enzyme): marker, IEP PMID:10504496 | implicated via orthology, IEA based on Ace (Rno)
- ADAM17 (ADAM metallopeptidase domain 17): marker, IEP PMID:22015440
- AGER (advanced glycosylation end-product specific receptor): implicated via orthology, IEA based on Ager (Rno) | marker, IEP PMID:22669512
- CCL18 (C-C motif chemokine ligand 18): marker via orthology, IEA based on Ccl3 (Rno)
- CCL3 (C-C motif chemokine ligand 3): marker via orthology, IEA based on Ccl3 (Rno)
- CCL3L1 (C-C motif chemokine ligand 3 like 1): marker via orthology, IEA based on Ccl3 (Rno)
- CCL3L3 (C-C motif chemokine ligand 3 like 3): marker via orthology, IEA based on Ccl3 (Rno)
- CLU (clusterin): implicated via orthology, IEA based on Clu (Rno)
- COL3A1 (collagen type III alpha 1 chain): marker via orthology, IEA based on Col3a1 (Rno)
- CRP (C-reactive protein): implicated, IMP PMID:21383672
- CYBB (cytochrome b-245 beta chain): marker, IEP PMID:22568654 | marker via orthology, IEA based on Cybb (Rno)
- CYGB (cytoglobin): implicated via orthology, IEA based on Cygb (Rno)
- CYP2J2 (cytochrome P450 family 2 subfamily J member 2): implicated, IDA PMID:22260463
- ECE1 (endothelin converting enzyme 1): marker via orthology, IEA based on Ece1 (Rno)
- EDNRA (endothelin receptor type A): marker via orthology, IEA based on Ednra (Rno)
- EGFR (epidermal growth factor receptor): implicated via orthology, IEA based on Egfr (Dme)
- ENG (endoglin): implicated via orthology, IEA based on Eng (Rno)
- EPO (erythropoietin): implicated, IDA PMID:22678524
- ERBB2 (erb-b2 receptor tyrosine kinase 2): implicated via orthology, IEA based on Egfr (Dme)
- ERBB3 (erb-b2 receptor tyrosine kinase 3): implicated via orthology, IEA based on Egfr (Dme)
- ERBB4 (erb-b2 receptor tyrosine kinase 4): implicated via orthology, IEA based on Egfr (Dme)
- FCAR (Fc alpha receptor): implicated, IMP PMID:18250479
- GCLM (glutamate-cysteine ligase modifier subunit): marker via orthology, IEA based on Gclm (Rno)
- GFER (growth factor, augmenter of liver regeneration): implicated, IDA PMID:24844766
- GPR21 (G protein-coupled receptor 21): implicated via orthology, IEA based on DopEcR (Dme)
- GPR52 (G protein-coupled receptor 52): implicated via orthology, IEA based on DopEcR (Dme)
- IFNG (interferon gamma): implicated via orthology, IEA based on Ifng (Rno)
- KRAS (KRas proto-oncogene, GTPase): implicated via orthology, IEA based on Kras (Rno)
- LEPR (leptin receptor): implicated via orthology, IEA based on Lepr (Rno)
- MAPK1 (mitogen-activated protein kinase 1): marker via orthology, IEA based on Mapk1 (Rno) | implicated via orthology, IEA based on Mapk1 (Rno)
- MIR542 (microRNA 542): marker via orthology, IEA based on Mir542 (Rno) | implicated via orthology, IEA based on Mir542 (Rno)
- MMP1 (matrix metallopeptidase 1): implicated, IMP PMID:14674437
- MMP9 (matrix metallopeptidase 9): marker via orthology, IEA based on Mmp9 (Rno)
- NCF2 (neutrophil cytosolic factor 2): implicated via orthology, IEA based on Ncf2 (Rno)
- PPARGC1A (PPARG coactivator 1 alpha): marker via orthology, IEA based on Ppargc1a (Rno)
- RESP18 (regulated endocrine specific protein 18): implicated via orthology, IEA based on Resp18 (Rno)
- SERPINE1 (serpin family E member 1): implicated via orthology, IEA based on Serpine1 (Rno)
- STAT6 (signal transducer and activator of transcription 6): implicated via orthology, IEA based on Stat6 (Rno)
- TGFB1 (transforming growth factor beta 1): marker via orthology, IEA based on Tgfb1 (Rno) | implicated via orthology, IEA based on Tgfb1 (Rno)
- TGFBI (transforming growth factor beta induced): marker via orthology, IEA based on Tgfbi (Rno)
- TLR2 (toll like receptor 2): implicated via orthology, IEA based on Tlr2 (Rno)
- TLR4 (toll like receptor 4): implicated via orthology, IEA based on Tlr4 (Rno)
- XDH (xanthine dehydrogenase): implicated via orthology, IEA based on Xdh (Rno)

Further genes annotated to more specific terms (51):
- AGT (angiotensinogen)
- ANXA5 (annexin A5)
- TMEM63C (transmembrane protein 63C)
- IL1B (interleukin 1 beta)
- ANLN (anillin, actin binding protein)
- VWF (von Willebrand factor)
- RAP1GAP (RAP1 GTPase activating protein)
- NPHS2 (NPHS2 stomatin family member, podocin)
- ACTN1 (actinin alpha 1)
- PLAUR (plasminogen activator, urokinase receptor)
- CASP9 (caspase 9)
- PAX2 (paired box 2)
- PPARG (peroxisome proliferator activated receptor gamma)
- ACTN3 (actinin alpha 3)
- TRIM8 (tripartite motif containing 8)
- APOE (apolipoprotein E)
- AGTR1 (angiotensin II receptor type 1)
- NR3C1 (nuclear receptor subfamily 3 group C member 1)
- PLCE1 (phospholipase C epsilon 1)
- HSPB1 (heat shock protein family B (small) member 1)
- ACTN4 (actinin alpha 4)
- PLA2G7 (phospholipase A2 group VII)
- HBEGF (heparin binding EGF like growth factor)
- CRB2 (crumbs cell polarity complex component 2)
- MIR193A (microRNA 193a)
- INF2 (inverted formin 2)
- RGS2 (regulator of G protein signaling 2)
- TRPC6 (transient receptor potential cation channel subfamily C member 6)
- MYO9A (myosin IXA)
- CMAS (cytidine monophosphate N-acetylneuraminic acid synthetase)
- HR (HR lysine demethylase and nuclear receptor corepressor)
- PPP3CA (protein phosphatase 3 catalytic subunit alpha)
- PIAS1 (protein inhibitor of activated STAT 1)
- SPP1 (secreted phosphoprotein 1)
- SHC1 (SHC adaptor protein 1)
- LIPC (lipase C, hepatic type)
- TNFAIP2 (TNF alpha induced protein 2)
- SRGAP1 (SLIT-ROBO Rho GTPase activating protein 1)
- PLEKHA7 (pleckstrin homology domain containing A7)
- VLDLR (very low density lipoprotein receptor)
- PPP3CB (protein phosphatase 3 catalytic subunit beta)
- ACTR3 (actin related protein 3)
- RNLS (renalase, FAD dependent amine oxidase)
- MYO1E (myosin IE)
- CD2AP (CD2 associated protein)
- LPL (lipoprotein lipase)
- AGTR2 (angiotensin II receptor type 2)
- ACTN2 (actinin alpha 2)
- MMP2 (matrix metallopeptidase 2)
- ANGPT2 (angiopoietin 2)
- SHH (sonic hedgehog signaling molecule)

Disease: renal fibrosis
A kidney disease that is characterized by progressive detrimental connective tissue deposition of the kidney parenchyma leading to deterioration of renal function.
Identifier: DOID:0050855
Synonyms: kidney fibrosis
Parent terms: is a kidney disease; is a Fibrosis
Child terms with annotated genes: glomerulosclerosis (56)
